Organism: Homo sapiens
Source: Rat Genome Database disease ontology annotations
Evidence codes: IAGP association of genotype and phenotype

Genes annotated directly (1):
- XPR1 (xenotropic and polytropic retrovirus receptor 1): IAGP from ClinVar; IAGP from OMIM; IAGP from ClinVar PMID:25741868; 1 more

Disease: Idiopathic Basal Ganglia Calcification 6
Identifier: DOID:9005299
Synonyms: IBGC6; XPR1-RELATED CONDITION; XPR1-RELATED PRIMARY FAMILIAL BRAIN CALCIFICATION
Parent terms: is a basal ganglia calcification; is a neurodegenerative disease
